Organism: Canis lupus familiaris
Source: Gene Ontology annotations
Aspect: biological process
Evidence codes: IBA biological aspect of ancestor; IDA direct assay; IEA electronic annotation

Genes annotated directly (2):
- LOC484356: involved in, IBA; IEA
- MX2 (MX dynamin like GTPase 2): involved in, IDA PMID:15767791; IEA

Genes annotated directly: involved in, IEA (38):
- PSMA2 (proteasome 20S subunit alpha 2)
- CLU (clusterin)
- IFIT2 (interferon induced protein with tetratricopeptide repeats 2)
- AP1S1 (adaptor related protein complex 1 subunit sigma 1)
- MST1R (macrophage stimulating 1 receptor)
- ISG20 (interferon stimulated exonuclease gene 20)
- SMPD1 (sphingomyelin phosphodiesterase 1)
- AUP1 (AUP1 lipid droplet regulating VLDL assembly factor)
- ADAR (adenosine deaminase RNA specific)
- ZC3HAV1 (zinc finger CCCH-type containing, antiviral 1)
- TBX21 (T-box transcription factor 21)
- APOB (apolipoprotein B)
- CDK6 (cyclin dependent kinase 6)
- GATA3 (GATA binding protein 3)
- ISG15 (ISG15 ubiquitin like modifier)
- OAS3 (2'-5'-oligoadenylate synthetase 3)
- IFI44 (interferon induced protein 44)
- IFNGR1 (interferon gamma receptor 1)
- FOXP3 (forkhead box P3)
- BATF3 (basic leucine zipper ATF-like transcription factor 3)
- IFNAR1 (interferon alpha and beta receptor subunit 1)
- DHX58 (DExH-box helicase 58)
- YJU2B (YJU2 splicing factor homolog B)
- BCL3 (BCL3 transcription coactivator)
- IFIT3 (interferon induced protein with tetratricopeptide repeats 3)
- IFIT5 (interferon induced protein with tetratricopeptide repeats 5)
- ODC1 (ornithine decarboxylase 1)
- OAS1 (2'-5'-oligoadenylate synthetase 1)
- GTF2F1 (general transcription factor IIF subunit 1)
- SAP30BP (SAP30 binding protein)
- IL17RA (interleukin 17 receptor A)
- TLR8 (toll like receptor 8)
- RSAD2 (radical S-adenosyl methionine domain containing 2)
- CCT5 (chaperonin containing TCP1 subunit 5)
- PIM2 (Pim-2 proto-oncogene, serine/threonine kinase)
- TNF (tumor necrosis factor)
- IL12A (interleukin 12A)
- ACTA2 (actin alpha 2, smooth muscle)

Further genes annotated to more specific terms (132):
A0A8I3MHY8, A0A8I3MYC2, A0A8I3N9P3, A0A8I3NJ60, A0A8I3PVH6, A0A8I3QW15, A0A8I3S6W3, A0A8I3S711, A0A8I3SC01, AICDA, AKAP1, APOBEC3Z1, APOBEC3Z3, ATAD3A, ATF2, BCL2, BNIP3, BNIP3L, BST2, CARD8, CCL19, CGAS, CHMP3, CHUK, CLPB,
CNOT7, CXCL10, DDX56, DDX60, DHX15, DHX16, DHX35, DUOX1, DUS2, F2RL1, FADD, GSDME, HERC5, HIF1A, HSP90AA1, IFIH1, IFNAR2, IFNB1, IFNL1, IFNL3, IKBKE, IL21, IL29L, IL6, IRF1,
IRF3, KAT2A, LGALS8, LOC119864110, LOC119864112, LOC119864113, LOC119864114, LOC119877539, LOC475935, LOC477518, LOC483396, LOC488947, LOC606890, MAVS, MORC3, MX1, MYD88, MYO1F, NCBP1, NCBP3, NCK1, NFKBIZ, NLRC5, NLRP1, NLRP6,
NMBR, OAS2, OASL, OTUD4, PBLD, PDE12, PHB1, PLSCR1, PMAIP1, PML, POU2F2, PRF1, PYCARD, RELA, RIOK3, RNASEL, RNF135, RRP1B, SAMHD1, SENP7, SERINC3, SERINC5, SETD2, SHFL, SKP2,
STAT1, STAT2, SYK, TGFB1, TLR2, TLR3, TLR7, TLR9, TOMM70, TRIM10, TRIM11, TRIM14, TRIM21, TRIM25, TRIM27, TRIM28, TRIM32, TRIM41, TRIM56, TRIM59, TRIM6, TRIM62, TRIM65, TRIM7, TRIM8,
TRIM80, USP20, USP44, VWCE, ZBP1, ZCCHC3, ZNFX1

GO term: response to virus
Any process that results in a change in state or activity of a cell or an organism (in terms of movement, secretion, enzyme production, gene expression, etc.) as a result of a stimulus from a virus.
Identifier: GO:0009615
Synonyms: response to viruses
Parent terms: is a response to other organism
Child terms with annotated genes: detection of virus (1); defense response to virus (127); cellular response to virus (23)
